Organism: Mus musculus
Source: MSigDB 2026.2.Mm, GO cellular component

Members (11):
Hspa1l, Cct4, Zpbp2, Cct2, Cct3, Cct6a, Hspa1b, Zpbp, Zp3r, Cct8, Tcp1

Gene set: GOCC_ZONA_PELLUCIDA_RECEPTOR_COMPLEX
zona pellucida receptor complex
Exact source: GO:0002199
